# B cell activation

Organism: Homo sapiens
Source: PANTHER Pathway, Enrichment Map gene sets

Genes (54):
- ARAF (A-Raf proto-oncogene, serine/threonine kinase)
- BLNK (B cell linker)
- BTK (Bruton tyrosine kinase)
- CALM1 (calmodulin 1)
- CD19 (CD19 molecule)
- CD22 (CD22 molecule)
- CD79A (CD79a molecule)
- CD79B (CD79b molecule)
- CHUK (component of inhibitor of nuclear factor kappa B kinase complex)
- FOS (Fos proto-oncogene, AP-1 transcription factor subunit)
- GRB2 (growth factor receptor bound protein 2)
- HRAS (HRas proto-oncogene, GTPase)
- IKBKB (inhibitor of nuclear factor kappa B kinase subunit beta)
- ITPR1 (inositol 1,4,5-trisphosphate receptor type 1)
- ITPR2 (inositol 1,4,5-trisphosphate receptor type 2)
- ITPR3 (inositol 1,4,5-trisphosphate receptor type 3)
- JUN (Jun proto-oncogene, AP-1 transcription factor subunit)
- LYN (LYN proto-oncogene, Src family tyrosine kinase)
- MAP2K1 (mitogen-activated protein kinase kinase 1)
- MAP2K2 (mitogen-activated protein kinase kinase 2)
- MAP3K2 (mitogen-activated protein kinase kinase kinase 2)
- MAP3K3 (mitogen-activated protein kinase kinase kinase 3)
- MAPK1 (mitogen-activated protein kinase 1)
- MAPK10 (mitogen-activated protein kinase 10)
- MAPK11 (mitogen-activated protein kinase 11)
- MAPK12 (mitogen-activated protein kinase 12)
- MAPK13 (mitogen-activated protein kinase 13)
- MAPK14 (mitogen-activated protein kinase 14)
- MAPK3 (mitogen-activated protein kinase 3)
- MAPK8 (mitogen-activated protein kinase 8)
- MAPK9 (mitogen-activated protein kinase 9)
- NFKBIA (NFKB inhibitor alpha)
- NFKBIL1 (NFKB inhibitor like 1)
- NRAS (NRAS proto-oncogene, GTPase)
- PIK3CA (phosphatidylinositol-4,5-bisphosphate 3-kinase catalytic subunit alpha)
- PIK3CB (phosphatidylinositol-4,5-bisphosphate 3-kinase catalytic subunit beta)
- PIK3CD (phosphatidylinositol-4,5-bisphosphate 3-kinase catalytic subunit delta)
- PIK3CG (phosphatidylinositol-4,5-bisphosphate 3-kinase catalytic subunit gamma)
- PLCG2 (phospholipase C gamma 2)
- PPP3CA (protein phosphatase 3 catalytic subunit alpha)
- PPP3CB (protein phosphatase 3 catalytic subunit beta)
- PRKCB (protein kinase C beta)
- PRKCD (protein kinase C delta)
- PTPN6 (protein tyrosine phosphatase non-receptor type 6)
- PTPRC (protein tyrosine phosphatase receptor type C)
- RAC1 (Rac family small GTPase 1)
- RAC2 (Rac family small GTPase 2)
- RAF1 (Raf-1 proto-oncogene, serine/threonine kinase)
- SOS1 (SOS Ras/Rac guanine nucleotide exchange factor 1)
- SOS2 (SOS Ras/Rho guanine nucleotide exchange factor 2)
- SYK (spleen associated tyrosine kinase)
- VAV1 (vav guanine nucleotide exchange factor 1)
- VAV2 (vav guanine nucleotide exchange factor 2)
- VAV3 (vav guanine nucleotide exchange factor 3)

Identifier: P00010
